Organism: Homo sapiens
Source: miEAA, GO Annotations mature

microRNAs (1):
- hsa-let-7f-5p

microRNA set: negative regulation of TOR signaling (GO:0032007)
